SP3 (human)
Homo sapiens, Enrichr library TRANSFAC and JASPAR PWMs

Set type: genes with a predicted binding motif of a transcription factor near the promoter
Resource: http://jaspar.genereg.net/html/DOWNLOAD/

Genes (1331):
MARCHF10, SEPTIN5, SEPTIN9, AAMDC, ABCB10, ABCD1, ABHD11, ABHD15, ABHD6, ABL1, ABR, ABTB1, ACACA, ACAN, ACAP3, ACBD4, ACHE, ACP1, ACSL1, ACSS2, ACTG1, ACVR1, ACVR1B, ACVR2B, ADAMTS10,
ADAMTS7, ADARB1, ADCK2, ADCY2, ADCY3, ADCY9, ADGRB2, ADGRL1, ADRA2C, ADSS1, AEBP1, AFDN, AGO2, AGPAT2, AGRN, AHDC1, AHNAK2, AIG1, AJAP1, AK7, AKT1, ALG12, ALKAL2, ALOX5, ALS2CL,
AMDHD2, AMMECR1L, AMOT, ANAPC4, ANK1, ANKRD10, ANKRD12, ANKRD27, ANKRD28, ANKRD33B, ANKRD35, ANKRD9, AP5B1, APH1B, APLP2, APOLD1, APRT, ARC, ARF1, ARHGAP21, ARHGAP8, ARHGDIA, ARHGEF11, ARHGEF17, ARHGEF40,
ARID3A, ARID3B, ARL4C, ARMH1, ARRDC1, ARRDC1-AS1, ASAP3, ASMTL, ASPG, ASPHD1, ASPHD2, ATAD3A, ATG12, ATG4B, ATG4D, ATN1, ATOSB, ATP1A1, ATP1B1, ATP2A3, ATP6V0C, ATP8B3, ATRAID, ATXN7L3, AUTS2,
AXIN1, B3GAT1, B3GNT2, B4GALNT4, B4GALT2, B4GALT4, BACH1, BAD, BAHD1, BAIAP2, BAIAP2L1, BAIAP3, BAP1, BARD1, BARX1, BBC3, BBIP1, BBLN, BCAM, BCAP31, BCL2, BCL3, BCOR, BEND3, BET1L,
BHLHA15, BHLHE40, BHLHE41, BICDL1, BICDL2, BLVRB, BMI1, BNIP3, BOLL, BRCC3, BRD3, BRF1, BRI3, BRMS1L, BRPF1, BSG, C11orf68, C1orf94, C21orf58, C2CD2, C8G, C8orf33, C8orf58, C8orf82, C9orf163,
CABP7, CACNA1B, CACNA1C, CACNA1D, CACNA1G, CACNA1H, CACNA2D3, CACNG6, CADM4, CALM1, CAMK2G, CAMK2N2, CAMSAP2, CAPN5, CAPRIN2, CAPZB, CARD10, CARD19, CARHSP1, CARM1, CASK, CASKIN1, CASKIN2, CASP9, CAV1,
CBFA2T3, CBL, CBLN1, CBLN3, CBS, CBX2, CBX4, CBX7, CBX8, CCDC112, CCDC12, CCDC136, CCDC40, CCDC78, CCDC85C, CCDC92, CCM2, CCND3, CCNE1, CCNE2, CCNK, CCNQ, CCT7, CD151, CD82,
CDC34, CDC40, CDC42BPB, CDCA4, CDH11, CDH15, CDH2, CDH23, CDH4, CDHR5, CDK5R1, CDK9, CDKN1C, CDON, CDV3, CDYL, CEBPB, CELF4, CELF6, CEND1, CEP170B, CEP19, CEP43, CEP95, CERK,
CERS4, CFAP97D1, CHCHD7, CHD6, CHPF, CHST12, CHST15, CHTF18, CHTF8, CIC, CISD1, CITED1, CITED4, CLCN2, CLMN, CLN8, CLTCL1, CLUL1, CMC4, CMIP, CMTM4, CNIH2, CNR1, COA8, COBL,
COG1, COL11A2, COL18A1, COL6A1, COL9A3, CORO1B, CORO1C, CORO6, CPLX1, CPNE7, CRACR2B, CRAT, CREBBP, CREM, CRIP2, CRLF1, CRYZL1, CSNK2A2, CSTB, CTBP1, CTBP2, CTDSP1, CTDSPL, CTNNA1, CTSB,
CUL4A, CUX1, CXCL12, CXCR4, CYBA, CYBC1, CYC1, CYGB, CYP1B1, CYRIA, CYSRT1, CYTH1, D2HGDH, DALRD3, DBN1, DCAKD, DCPH1, DDHD2, DDIT3, DDR1, DECR2, DEGS2, DENND10, DENND3, DGKD,
DGKE, DGKQ, DIDO1, DIO3, DIP2C, DIPK2A, DIRAS1, DKK3, DLC1, DLGAP4, DLL1, DLL4, DMC1, DNAAF9, DNAI1, DNAJB1, DNAJC16, DNAJC22, DNER, DNMT3A, DNMT3L, DNPEP, DOCK9, DOK7, DOT1L,
DPYSL2, DPYSL4, DRAP1, DRD2, DUSP10, DUSP7, DUSP8, DUX4, DUX4L2, DUX4L3, DUX4L4, DUX4L5, DUX4L6, DUX4L7, DUX4L8, DVL1, DYRK1A, DYRK2, ECHS1, ECI2, EEF1A2, EEF1D, EEF2KMT, EEFSEC, EEIG1,
EGLN2, EHBP1L1, EIF4E3, EIF4G1, EIF5, ELF4, ELMO3, EMD, EML3, EMX1, ENO3, ENOPH1, ENTPD2, ENTPD8, EOLA1, EOLA2, EP300, EPHX3, ESPN, ESRRA, ETFB, EZH2, EZR, F8, F8A1,
FAAP20, FAH, FAM120A, FAM20C, FAM221B, FAM50A, FAM53A, FAM78A, FAM86B1, FAM86C1P, FAM89A, FARP1, FARP2, FARS2, FASN, FASTK, FASTKD1, FBXL12, FBXL13, FBXL16, FBXL19, FBXL4, FBXO11, FBXO33, FBXO44,
FBXW7, FERMT2, FGF8, FGFR3, FGFR4, FGFRL1, FHIP1A, FHL1, FHOD1, FHOD3, FKBP10, FKBP2, FLNC, FLT4, FN3KRP, FNDC5, FOXF1, FOXF2, FOXN4, FOXO1, FOXO3, FPGS, FRMD6, FRS3, FUOM,
FXYD7, FZD10, FZD4, FZD5, FZD7, GABRD, GALE, GALNT9, GAREM2, GAS7, GATA3, GDF11, GDI1, GFRA2, GGN, GID8, GINS2, GLB1L2, GLI3, GLUL, GM2A, GNA11, GNAZ, GNB1, GNG4,
GOLGA7B, GP1BB, GPC1, GPC2, GPIHBP1, GPR137, GPR153, GPR155, GPR157, GPR161, GPRIN1, GPRIN2, GPS1, GRAMD4, GRIN2C, GRM2, GRSF1, GRTP1, GSE1, GSTZ1, H3-3A, H3C14, H3C15, HAGHL, HBA1,
HBA2, HBM, HCFC1, HCN2, HDAC11, HDAC4, HDLBP, HEBP1, HES1, HES2, HES3, HES4, HES6, HEY1, HIC2, HIP1, HIP1R, HIVEP1, HMG20A, HMG20B, HMGA1, HMGB2, HMX1, HNRNPA2B1, HNRNPL,
HOMER3, HOOK1, HOXA1, HP1BP3, HPCAL1, HR, HRAS, HRH3, HS6ST1, HSD11B2, HSPB9, HSPG2, HTT, HVCN1, ICE1, ICMT, ICOSLG, IFT140, IFT25, IFT81, IGF1R, IGF2, IGF2BP1, IGF2BP2, IGFALS,
IGSF8, IHH, IKBKG, IL17RC, IL4I1, IMPA2, IMPDH1, INCA1, INF2, ING1, ING2, ING5, INHBB, INPP5A, INPPL1, INSM1, INSR, INSYN1, INSYN2A, INTS11, IQGAP1, IQSEC1, IRF2BP2, IRS2, IRX1,
IRX2, IRX2-DT, IRX3, ISCA2, ISLR2, ITIH5, IZUMO4, JADE2, JAKMIP1, JMJD8, JPH3, JUNB, JUND, KANSL1, KAT6B, KCNB1, KCNC1, KCNC3, KCNC4, KCNH6, KCNH8, KCNIP2, KCNJ11, KCNJ4, KCNK13,
KCNK9, KCNMB4, KCNQ1, KCNQ4, KCNS3, KCTD11, KCTD15, KDM2A, KHDRBS3, KHK, KIAA0040, KIAA0930, KIAA1958, KIFC2, KLF10, KLF11, KLF12, KLF13, KLF16, KLF3, KLHL17, KLHL26, KMT2C, KMT5B, KNDC1,
KRABD3, KREMEN1, KREMEN2, LAMA1, LAMA5, LAMTOR2, LARGE1, LARP1B, LCOR, LDLRAD4, LENG9, LEPR, LEPROT, LFNG, LHX3, LHX4, LIMD1, LIMD2, LIMK1, LIMS1, LINC02693, LINGO1, LMBR1, LMF2, LMNTD2,
LMX1B, LNX2, LOC388588, LOC402160, LOXL4, LPAR1, LPAR2, LPIN2, LRFN4, LRIG1, LRP3, LRRC10B, LRRC14, LRRC24, LRRC3, LRRC32, LRRC37A3, LRRC4, LRRC42, LRRC45, LRRC4B, LRRC56, LRRC8D, LRRFIP1, LSM14B,
LSM5, LSS, LTBP4, LY6H, LYNX1, LYRM4, MACF1, MADCAM1, MAFA, MAFF, MAGEA4, MAN1C1, MAN2A2, MANEAL, MAOA, MAP3K21, MAP4K2, MAPK11, MAPK12, MAPK15, MARCKSL1, MARVELD3, MAZ, MBD3, MBD6,
MBOAT7, MCM7, MCOLN2, MDK, MED13L, MED26, MEF2A, MEGF6, MEGF8, MEIOB, MEPCE, METRNL, METTL21A, METTL23, METTL26, MEX3B, MFSD11, MGAT1, MGAT4A, MGAT4B, MIA3, MICALL2, MIDN, MLLT6, MMGT1,
MMP23B, MMP25, MMS19, MNMIP1, MNT, MNX1, MOB3A, MORC2, MORN1, MPPED1, MPRIP, MRGBP, MROH1, MRPL14, MRPL23, MRPL41, MRPS6, MSH6, MSI2, MSL3, MSRB1, MTCP1, MUC1, MXD4, MYADM,
MYBL2, MYH9, MYLK, MYO10, MYO1C, NAA10, NAB2, NALF2, NAT14, NBL1, NCAPH2, NDRG2, NDRG4, NDUFA11, NECAB2, NECTIN2, NEDD4L, NELFB, NELFCD, NEO1, NETO1, NFATC1, NFE2L2, NFIB, NFIC,
NFX1, NFYB, NGEF, NHERF1, NHERF2, NIBAN2, NIFK, NIPA2, NKX2-2, NKX2-8, NKX6-2, NLK, NLRC3, NMRK1, NMT2, NOC2L, NOL4L, NOTCH3, NOTUM, NOXA1, NPAS1, NPAS4, NPC2, NPHP3, NPTX1,
NQO2, NR1D2, NR2F6, NR3C1, NR4A3, NRBP2, NRN1, NRP1, NSD1, NSD2, NSMF, NT5DC2, NT5DC3, NTF4, NUBP2, NUDT14, NUDT7, NUDT8, NUMBL, NUP62, NXN, NXNL2, NXPH4, ODAD1, ODC1,
ODF2, OLFM2, ONECUT2, OPRK1, OPRL1, OSTF1, OTOP2, OTX1, P4HA2, PABPC1, PACS2, PACSIN3, PALD1, PAOX, PASD1, PAXIP1, PAXX, PBX3, PCBP4, PCID2, PCNA, PCSK4, PCYOX1, PCYT2, PDE10A,
PDE2A, PDE4A, PDE5A, PDGFA, PDLIM1, PDP1, PDPK1, PER3, PEX10, PEX5, PFKP, PFN1, PGAM1, PGGHG, PHF1, PHF10, PHF13, PHF7, PHKA2, PHLDA2, PHOX2A, PHPT1, PHRF1, PICALM, PIGQ,
PIGZ, PIM1, PIP5KL1, PITRM1, PIWIL1, PJVK, PKD1, PKDCC, PKNOX1, PKP3, PLAG1, PLCD1, PLCD3, PLCG1, PLEC, PLEKHG4, PLEKHG6, PLEKHH3, PLEKHO2, PLPP2, PLXNA4, PLXNB1, PLXND1, PMM1, PNCK,
PNMA2, PNMT, PNPLA7, PODXL, POFUT2, POLD4, POLR1D, POLR1G, POLR2L, POU3F1, POU3F2, PPARA, PPARG, PPDPF, PPM1J, PPP1R26, PPP2R2A, PPP2R5C, PPP4R1, PPP4R4, PRDX6, PRICKLE4, PRIMPOL, PRKACA, PRKAR1B,
PRKCD, PRKCZ, PRKRA, PRMT2IP, PRPF40B, PRPF6, PRR35, PRR5, PRRG3, PRRX2, PRSS27, PRXL2B, PSD3, PSMA7, PSME2, PSMG2, PTPA, PTPN12, PTPN3, PTPRN2, PURG, PUS1, PUSL1, PWWP2B, PXMP2,
PXN, PYCR3, PYGB, PYY, QKI, QSER1, QSOX2, RAB11FIP1, RAB22A, RAB2A, RAB39A, RAB40C, RAB43, RAC3, RAD21L1, RAD54L, RADIL, RAE1, RALY, RAP1B, RAP1GDS1, RAP2A, RARG, RASA4, RASD2,
RASGRP2, RASSF7, RBBP7, RBCK1, RBFA, RBFOX2, RBM24, RBM38, RBPMS2, RBX1, RCOR2, RCOR3, RDH10, RECQL4, REEP6, RELL1, RELN, REST, RET, RFNG, RGL3, RGMA, RGS10, RGS19, RGS9BP,
RHBDL3, RHEB, RHOBTB2, RHOF, RHOG, RIC8A, RIMKLB, RIMS2, RMND5B, RNF126, RNF152, RNF208, RNF213, RNF32, RNF38, RNH1, RNPC3, RNPS1, ROCK2, RPL7, RPS6KA2, RPUSD1, RRAS2, RREB1, RRM2B,
RTL6, RTN2, RTN4, RTN4RL1, RUNX1, RUSC1, RXRA, SACK1H, SALL1, SAMD11, SAMD4A, SAMD4B, SAP130, SCMH1, SCML1, SCN1B, SCN4B, SCN8A, SCNN1D, SCRIB, SCRT1, SCUBE1, SCYL1, SDC3, SDK1,
SEC14L5, SEC16A, SEH1L, SELENON, SEMA3F, SEMA5A, SENP8, SERINC2, SERTAD2, SERTAD3, SESN1, SETBP1, SETD1B, SETD3, SETX, SEZ6L2, SF1, SF3B6, SFMBT1, SGK1, SGPP1, SGTB, SH2B3, SH2D3A, SH3BP2,
SH3BP4, SH3KBP1, SH3PXD2B, SH3YL1, SHANK1, SHB, SHLD2, SHROOM2, SIK1, SIRAL2, SIX5, SKI, SKIDA1, SKIL, SLC12A4, SLC12A7, SLC16A2, SLC16A3, SLC17A7, SLC18A3, SLC19A1, SLC1A5, SLC25A1, SLC25A39, SLC25A6,
SLC27A1, SLC29A1, SLC2A11, SLC2A4RG, SLC35C1, SLC35E2B, SLC35E4, SLC4A11, SLC5A3, SLC66A2, SLC66A3, SLC67A1, SLC6A3, SLC6A6, SLC6A8, SLC7A10, SLC9A3, SMAD2, SMAD6, SMG1, SMG6, SMIM19, SMPD4, SNAI1, SNAP25,
SNN, SNRPD3, SNTG2, SNX6, SOCS1, SOWAHC, SOX11, SOX12, SOX18, SOX8, SP1, SP3, SP5, SPATA2L, SPG7, SPHK1, SPIB, SPIRE1, SPIRE2, SPMAP2, SPSB1, SPSB2, SPTBN1, SPTBN4, SQSTM1,
SRMS, SRPK2, SRR, SS18L1, SSBP3, SSH3, SSTR5, ST20-MTHFS, ST3GAL4, ST6GALNAC4, STAG3, STK3, STK32C, STRA13, STUB1, STX1A, SULT1B1, SUN2, SUSD2, SYNCRIP, SYT7, TACC3, TADA2A, TAF8, TAFA5,
TAMALIN, TARDBP, TARS3, TBC1D16, TBC1D24, TBC1D8, TBCD, TBL1XR1, TBL2, TBX2, TBXA2R, TBXAS1, TCERG1L, TCF3, TCF7, TCFL5, TEAD3, TEAD4, TEC, TEDC1, TEF, TENT4A, TGIF1, TGIF2, TGIF2-RAB5IF,
THEMIS2, THOC2, TIPE1, TLCD1, TLE5, TLK2, TMEM120B, TMEM121B, TMEM131L, TMEM141, TMEM158, TMEM187, TMEM198, TMEM200B, TMEM253, TMEM256, TMEM38A, TMEM52, TMEM54, TMEM59L, TMEM74B, TMEM80, TMEM87B, TMEM88, TMEM8B,
TNFAIP3, TNIP2, TNK2, TNS2, TONSL, TOX, TOX2, TP53I13, TP73, TPM2, TPPP, TPST2, TRABD, TRAM2, TRAPPC2L, TRERF1, TRIM24, TRIP10, TSC1, TSEN34, TSEN54, TSHZ3, TSPAN14, TSPAN4, TSPAN9,
TSR1, TTC9C, TTLL12, TTLL9, TTYH3, TUBB3, TUBB6, TVP23C, TVP23C-CDRT4, TXN2, TXNDC5, TYMP, UAP1L1, UBE2I, UBE2Q2, UBIAD1, UBL4A, UBTD1, UBTF, UFSP1, UHRF1, ULK1, UNKL, UPF2, USB1,
USF2, USH1C, USP25, USP34, USP7, UTF1, UTP4, UVSSA, VAV2, VEGFB, VENTX, VMAC, VPS9D1, WDR45B, WDR47, WDR81, WDSUB1, WEE1, WIPI1, WNT3A, WNT4, WNT6, WNT7B, WNT9A, WNT9B,
WWC2, WWC3, XRCC3, YBX2, YEATS2, YPEL1, YWHAG, YWHAZ, ZBED1, ZBED4, ZBTB24, ZBTB42, ZBTB44, ZBTB7A, ZBTB7B, ZCCHC14, ZCCHC24, ZCWPW1, ZDHHC8, ZEB1, ZFP28, ZFP36, ZFP36L2, ZFP41, ZFP90,
ZFPM1, ZFTA, ZFTRAF1, ZHX1, ZHX1-C8orf76, ZIC2, ZMIZ2, ZNF200, ZNF236, ZNF276, ZNF319, ZNF333, ZNF367, ZNF44, ZNF467, ZNF48, ZNF480, ZNF514, ZNF524, ZNF555, ZNF566, ZNF592, ZNF618, ZNF664, ZNF664-FAM101A, ZNF696,
ZNF7, ZNF768, ZNF853, ZNRF3, ZXDC
